# structural molecule activity

Organism: Mus musculus
Source: Gene Ontology annotations
Aspect: molecular function
Further genes annotated only to more specific terms: 741
Evidence codes: IBA biological aspect of ancestor; IDA direct assay; IEA electronic annotation; IMP mutant phenotype; ISO sequence orthology; ISS sequence or structural similarity; NAS non-traceable author statement; TAS traceable author statement

The action of a molecule that contributes to the structural integrity of a complex.

Genes annotated directly (18):
- Arcn1 (archain 1): enables, IDA PMID:20502676
- Panx1 (pannexin 1): enables, ISS; ISO; IEA
- Panx2 (pannexin 2): enables, ISS
- Sec13 (SEC13 homolog, nuclear pore and COPII coat complex component): enables, IEA; IBA
- Dlg4 (discs large MAGUK scaffold protein 4): enables, NAS PMID:14980210
- Arc (activity regulated cytoskeletal-associated protein): enables, IBA; IEA; ISO
- Oc90 (otoconin 90): enables, IDA (occurs in otolith organ) PMID:12651873; TAS (occurs in otolith organ) PMID:9892667
- Krt82 (keratin 82): enables, ISS; IEA; ISO
- Igf1r (insulin-like growth factor I receptor): enables, ISS; ISO
- Tsga10 (testis specific 10): enables, ISO PMID:14585816
- Tgm3 (transglutaminase 3, E polypeptide): enables, ISS; IEA; ISO
- Crocc (ciliary rootlet coiled-coil, rootletin): enables, IDA PMID:12427867
- Otog (otogelin): enables, IMP PMID:10655058
- Atp5f1d (ATP synthase F1 subunit delta): enables, ISS; IEA; ISO
- Col5a3 (collagen, type V, alpha 3): enables, ISS PMID:10722718
- Popdc1 (popeye domain cAMP effector 1): enables, ISS; IBA; IEA; ISO
- Lyrm4 (LYR motif containing 4): enables, IBA; IEA; ISO
- Panx3 (pannexin 3): enables, ISS

Genes annotated directly: enables, IEA (109):
Ctnna2 Krt25 Cldn16 Krt17 Krt34 Cldn23 Cldn11 Krt40 Krt78 Lad1 Cldn34a Krt9 Krt33b Krt16 Cldn34c1 Cldn34c2 Cldn22 Krt15 Krtap26-1 Copb2 Krt33a Krtap3-1 Krt23 Sntg2 Cldn8
Krt26 Cltc Cldn34c6 Cldn14 Cldn34d Cldn15 Krt24 Cldn18 Krt19 Cldn34b3 Cldn34b4 Krt20 Ttn Cldn7 Cldn25 Nefm Cldn17 Cldn5 Krt31 Prph Krt10 Cldn6 Copg2 Krt12 Samt3
Samt2b Sntg1 Krtap27-1 Krt36 Cldn34b1 Vcl Cope Epb41l3 Epb41l2 Krt90 Cldn10 Krt13 Seh1l Krtap11-1 Krtap3-3 Cldn34c4 Cldn34c5 Epb41 Krt32 Epb41l1 Krt88 Krt39 Krt18 Cldn1 Ctnna1
Krt28 Gm11939 Cldn2 Krt42 Krt222 Ibsp Cldn9 Krt14 Cldn34b2 Krt35 Krtap3-2 Gm5414 Copb1 Krt83 Cldn24 Sntb2 Copa Samt4 Sntb1 Cldn20 Cldn13 Clta 2310079G19Rik Cldn4 Samt2
Gm5478 Cldn19 Snta1 Copg1 Cltb Krtap24-1 Bfsp2 Cldn34c3 Krt27

Genes annotated directly: enables, IBA (19):
- Actl7a (actin-like 7a)
- Actl7b (actin-like 7b)
- Dsp (desmoplakin)
- Dst (dystonin)
- Eppk1 (epiplakin 1)
- Evpl (envoplakin)
- Gps1 (G protein pathway suppressor 1)
- Macf1 (microtubule-actin crosslinking factor 1)
- Popdc2 (popeye domain containing 2)
- Popdc3 (popeye domain containing 3)
- Ppl (periplakin)
- Psmd11 (proteasome (prosome, macropain) 26S subunit, non-ATPase, 11)
- Psmd13 (proteasome (prosome, macropain) 26S subunit, non-ATPase, 13)
- Psmd6 (proteasome (prosome, macropain) 26S subunit, non-ATPase, 6)
- Sec31a (SEC31 homolog A, COPII coat complex component)
- Sec31b (SEC31 homolog B, COPII coat complex component)
- Upk1b (uroplakin 1B)
- Upk2 (uroplakin 2)
- Vps25 (vacuolar protein sorting 25)

Genes annotated directly: enables, IEA; ISO (10):
- B2m (beta-2 microglobulin)
- Cdc50a (cell division cycle 50 P4-ATPase accessory subunit A)
- Cldn3 (claudin 3)
- Cryaa (crystallin, alpha A)
- Cryab (crystallin, alpha B)
- Fgb (fibrinogen beta chain)
- Hmgcl (3-hydroxy-3-methylglutaryl-Coenzyme A lyase)
- Hmox1 (heme oxygenase 1)
- Ndufab1 (NADH:ubiquinone oxidoreductase subunit AB1)
- Olfm4 (olfactomedin 4)

Genes annotated directly: enables, ISO (4):
- Insr (insulin receptor)
- Fgg (fibrinogen gamma chain)
- Fga (fibrinogen alpha chain)
- Stx2 (syntaxin 2)

Identifier: GO:0005198
Parent terms: is a molecular_function
Child terms with annotated genes: structural constituent of ribosome (278); structural constituent of cytoskeleton (90); extracellular matrix structural constituent (152); structural constituent of eye lens (25); structural constituent of bone (3); structural constituent of muscle (27); structural constituent of nuclear pore (21); structural constituent of myelin sheath (11); structural constituent of skin epidermis (59); structural constituent of chromatin (65); structural molecule activity conferring elasticity (8); structural constituent of synapse (42); structural constituent of cytoplasmic lattice (5); protein complex scaffold activity (24); structural constituent of proteasome (11); structural constituent of nuclear lamina (2)
